# CHiP TCF3-18347094

Organism: Mus musculus
Source: Enrichr library ESCAPE
Set type: gene sets from embryonic stem cell studies: binding targets, perturbation responses, interactions and screen hits
Resource: http://www.maayanlab.net/ESCAPE/

Genes (2218):
Zbtb33, Iars2, Gli1, Atg101, 3110048E14RIK, Slc23a2, Ppt2, Nefl, Gng2, Top3a, Csnk1e, Wnt11, Tnfrsf12a, Invs, Wsb2, Krt23, Hmga2, Tcf3, Usp1, Bcs1l, Kank1, Tpm4, Thumpd3, Brwd1, Nsmaf,
Fabp12, Spire2, Abcb1b, Dpf3, Brdt, Creb3, Ct55, Rnf182, Nhsl3, Atg10, Myl7, Nxnl2, Il23a, Lrrc2, Mup4, Dynll1, Zcchc13, Pip5k1a, Pdyn, Gpkow, Dgkb, Lamc2, Smad7, S1pr3, Pax7,
Cdx4, Eloc, Uck2, Pipox, B4galt6, Slc1a3, Arsa, Etfbkmt, Selenoh, NAME, Tax1bp3, BC023744, Hoxc4, Adgrg6, Ogt, Klf2, Gzf1, Cacna2d1, Itga9, Gad2, Chst15, Dpp6, Cdc20, Llgl2, Lima1,
Mypop, Phpt1, Tfpi, Ly6g6d, Tvp23b, Kcnj5, Gfpt2, Rtp4, B4galt1, Fstl1, Lcor, Tcf4, Sulf2, H3c11, Foxo6, Slc4a11, Foxn3, Gabpb2, Vav3, B3gnt7, Sh3rf3, L3mbtl2, Spry1, Tle3, Slc6a15,
Snrpn, Unc5b, Olr1, Brinp3, Cimip3, Slc4a3, Slc44a3, Zfp385a, Pcnx2, Kctd2, Pitpnc1, Fgf10, Cmklr2, Nrf1, Trip12, Comp, Mcf2l, Twsg1, Alms1, Trit1, Bmp8a, Wasf1, Arhgap33, Pou6f1, Kctd3,
Gadd45g, Klf12, Tmem52b, Apobec1, Nfkbia, BC089491, Dact2, Hmcn1, Fscn1, Ccdc88c, Uts2r, Tmem87b, Dst, Gas1, Josd1, Polr2h, Cspp1, Pphln1, Itgb8, Trim16, Actr1a, Epha3, Hnrnpdl, Tmem232, Ppp1r16a,
Zbtb7b, 40243, Casp3, Atg12, Adgre5, Dnajc3, Slc6a9, A730055C05RIK, Urm1, Ankrd52, Cdk19, S100a11, Evc2, Pdpn, Hnrnph1, Rabgap1l, Plekha3, OTTMUSG00000015750, Usp28, Dgke, F2rl1, Saxo6, Dennd2b, Gna13, Serpinh1,
Grep1, Cbl, Hmces, Ezh1, Serpinb1a, Sptlc3, Enpp2, Hoxa3, Ddx24, Plbd1, Dnmt3a, Ptp4a2, Ftl1, Plxna2, Dhx38, Kcnk1, Peg10, Sh3bp4, Cuedc2, Reg3g, Psmb7, Scd3, Trpm1, Dhrs3, Nop14,
Ncapg2, Hoxb13, Ufm1, Nkx2-9, Calca, Ptma, Tmem154, Slc52a3, Gpa33, Rerg, Zscan10, 2610528J11Rik, Jag1, Ptprd, Ccdc47, Sipa1l1, BC003266, Cxxc4, Il34, AW049829, Zcchc9, Nipal1, Eras, Ermp1, Mpeg1,
Elmo1, Wls, Capn15, Fzd7, Col13a1, Deptor, Pnpla3, Pax6, Pfkp, Nck2, Notch1, Jam2, Rdx, Rapgef5, NAT6, Smg7, Zfyve28, Dclk1, Rpf2, Kat7, BC042698, Unc13b, Mia, Trappc9, Ikzf1,
Ninj2, Cort, Pdgfrl, Fam91a1, Ticam2, Ifih1, Tex36, Insm1, Hsp90ab1, Edn1, Coq10a, AA960436, AA792894, Zdhhc14, Lonrf2, Trp53inp2, Smc6, Tlnrd1, Plcg2, Arhgap24, Habp4, Nectin2, Pcolce2, Tubb2b, Osbpl11,
P4ha3, Cox6b2, Folh1, Grm4, Nasp, Cmas, Gpd2, Spats1, Mafb, Shc4, Cast, H3c2, Mtmr11, Clcn5, Wnt8a, Or2i1, Uhrf1, Frzb, Ano6, Tcerg1, H3c1, Tnfaip6, Clec2d, Arid1a, Map4k3,
Ddx17, Bcl2l11, Ferry3, Scn1a, Sinhcaf, Mesd, Fbxo5, Hyal3, P2ry2, H2bc22, Snurf, Fbxo40, Arl2, Drc8, H3c3, Hivep3, Amd1, H2bc3, BC049635, Ndc1, Agpat1, Casq2, Prim2, Vapa, Atp6v0a1,
Uchl1, Sparcl1, Astn1, Pabpc1, Klhdc10, Gnai1, Ppdpf, Caprin1, Mybl2, 6030458C11Rik, Ormdl3, Fgd4, Emx2, Agfg2, Hspb1, Ifitm5, Phf13, Vpreb3, Htr1b, Rest, Kdm4c, Igf1, Slc2a3, Skap2, Krtap3-3,
Slc43a2, Shc3, Gpc6, Fut9, Ttc7, Axin2, Mcf2, Map3k8, Hes1, Ireb2, Nxph3, Dppa3, Tbc1d15, S1pr2, Mid1, Plk3, Sbk1, Id1, Supv3l1, Hoxd11, Apba1, Dhx32, Nfib, Ahdc1, Tgfbi,
Tiparp, Tmub1, Tefm, AA986860, Ndufs6, Zfp46, Unc13d, Fbxo27, Ckmt1, Gdf3, Mreg, H6pd, Nkx2-2, Ptpn2, Frrs1, Actrt2, Il2rg, Bicra, Jade2, Snapc3, Csnk1a1, Tnk2, Tuba1a, Ttn, Zfp704,
Rps6ka3, Adgrb2, Ankrd44, Prdm14, Pdk4, Hes3, Hoxa11, Or52m1, Plekha1, Zfp142, Drosha, Vta1, Slc25a23, Bmp4, Lin28a, Pex3, Txnl4b, Aunip, Snai1, Sall4, Grsf1, Lnx2, Mavs, Irx2, Zcchc7,
Nudt3, Ubxn10, AK3L1, Gsta4, BC025833, Suds3, Samm50, Ptprz1, Klhl21, Cd38, Smarcd1, Mbd6, Tsku, Mycn, Zfp750, Klf9, Ifi27, Mgat4f, Ncbp3, Ezh2, Map10, N4bp2, Runx1, Nog, Pkn2,
Sephs2, Mfge8, Itpka, Trim2, Tm9sf3, Tril, Cfap299, Egln2, Nt5e, Iqgap3, Mcm2, Ark2n, Med29, Trim25, H1f2, Klhdc7a, Ankrd6, Snx15, Cdh1, Pltp, Slc15a1, Slc25a40, Calm1, Klf8, Neurog1,
FUT10, Sptlc2, Cep112, Pex13, Prcp, Lrig3, Adam19, Slc38a4, LOC434436, Nes, Zfr, Aspm, Dmc1, OLFR13, Pus10, Tmem108, Unc5cl, Oga, Slc5a11, Phtf2, Atxn7l3, Abhd14a, Cldn14, Fzd8, BC087945,
Acsbg3, Sox30, Pkia, Ldaf1, Sgf29, Sec24a, Enoph1, Trim36, Tgfbr3, Cxcl3, Amotl2, Klhl34, Kmo, Lhx4, Rnf144b, Pde8b, Emb, Dusp12, Spin1, Sdhaf4, Morc2b, Rfc5, Sox6, Gbx2, Cwf19l2,
Bcat2, HSP110, Kctd8, Gemin7, Ldb1, Mtrf1l, Pccb, Ybx1, Draxin, Dnaaf3, Gabrp, Tcim, Vps54, Zfand1, Ndufb4, Coro6, Slc35b4, H2-T3, Or6x1, Rab11fip5, Rusc2, Mcl1, Ppp1r9a, Src, Slc25a12,
BC048507, Mob3b, Osbpl1a, Basp1, Hoxb1, Pef1, Pou2f1, Cbln1, Zfp13, H1f1, Cdkn1c, Ap1s1, Mctp2, Sulf1, Rnf208, Mill2, Aqp11, Scd2, Ralgps2, Asb8, Pde7a, AI646023, Lpar6, Trps1, Tle1,
Tbc1d9, Ahcy, Slc19a3, Sptbn1, Asic4, Myc, Tm2d2, Plscr1, Snx24, Phactr3, Tmem125, Det1, Afg1l, Swt1, Pkd2, Usp44, Cerkl, Kdm3b, KA36, Bcar3, Nin, Ddx42, Vegfc, Nup153, Jun,
Atoh8, Mcc, Ror1, Bloc1s3, Lyrm1, Zfp182, Hoxc9, Fgd5, Xkr9, Abhd17b, Slc22a23, Scn3a, Chrna5, Srcin1, Ubl3, Itgb6, Dab2ip, Cnn3, Sparc, Bcl7c, Sp3, Hivep2, Lrrn4, Pde8a, Fn1,
Gm867, Rcn1, Faap20, Gjb4, LOC100040340, Jam3, Slc7a9, BC043934, Ldhb, Cpsf4l, Pcyox1l, Etv5, Mafa, Dedd, Fubp3, B3gnt4, Mgat4c, Tnrc6b, Pan2, Hinfp, Lef1, Mapkap1, Tmbim1, Banp, Rps6ka4,
Prkar2a, Lrch4, Card10, Aoc3, P2ry12, Bub1, Chchd10, H2ac4, Epb41l3, Bphl, Adam5, Pcdhgc5, Acp6, Mad1l1, Sp9, Lpin1, Nr0b1, Crmp1, Il20ra, Krtdap, Map7d3, Nudt1, LOC433182, Atf3, Arl6ip5,
Scoc, Adamts6, Sfxn1, Ly6e, Lmbrd2, Kcmf1, Pex11a, Cdca3, Agpat2, Chek2, Pbld1, Crb3, AF397014, Zfp202, Lonrf1, BC052040, Esrp2, Magi1, Zcchc8, Tmem79, Adh6a, Shh, BC060267, Camk2n1, Chd2,
BC024479, Fkbp4, Ccdc158, 40422, Spred2, Ebf2, Utp18, Frat2, Sepsecs, Tnrc6c, Schip1, Robo1, Slc45a4, Pcdhgc3, Bdnf, Fabp3, Nsg2, Fgfbp1, Dntt, Nek2, Myo3b, Epop, Mad2l2, Nqo2, AU020772,
Gpr150, Stk38l, Gramd2b, Gria3, Kdm6b, Cryzl1, Usp3, Rhobtb2, Nedd9, Acp5, Smap2, Elf1, Gpr19, Dvl2, Tgm2, Fgfr1, Abhd2, Dkk4, Bmf, Kcnh7, Nkx1-2, Ndrg4, 40429, Plekhg3, Cnga3,
Atp2b2, Csmd1, Eif4a2, Pcdhga11, Caly, Kit, Specc1l, Tfap2c, Ptk7, Dkk1, Pdcl2, Defb51, Mnt, Marcks, Krtap13-1, Sos1, Pelp1, Skida1, Tomm40l, Zic4, Ptpn12, Pcnx4, Spry4, Rbbp7, Icmt,
Rhebl1, Zbtb7a, Upp1, Tmem106a, Fhit, Egln3, Krt12, Fndc9, Ranbp10, Cripto, Gjb5, Pdha2, Armc10, Slc5a6, Zswim1, Wasf3, Cad, Cnga4, Arid5b, Rnmt, Nr6a1, Fndc7, Pim1, Slc7a7, Cenpm,
Hoxd9, Bcl2l1, Khdc3, Lama5, Slc25a36, Emc10, Fkbp7, Hs3st3a1, Kbtbd8, Lamc3, Arhgap28, Aprt, Decr2, Kifc3, Rgmb, Wdr82, Lefty1, LOC432723, Zkscan17, Ppp2r5e, Piga, Ubap2, Dppa5a, Bcl2l14, M1ap,
Cadm3, Camkv, Cldn7, Pgghg, Syncrip, Ftl2-ps, Itga1, Gtf2ird2, Lefty2, Rbbp5, Islr2, Rbm12b2, Coq2, Cldn6, Proca1, Esrp1, Uhrf2, Mfsd6, Slx4ip, Ubald2, Dclre1b, Cnnm2, Hoxa7, Sypl1, Dnah8,
Prdm6, Rgma, Plac1, Synm, 40245, Hdgfl1, Gatc, Dlgap2, Cdc42ep3, Pdgfc, Glra2, Klhl32, Tfe3, Acp7, Cd4, Akap19, Ifnab, Cdca7, Cnot11, G2e3, Tpk1, Zc3h11a, Zfr2, Dusp16, Cluh,
Mgat4a, Pcyt1b, Nanos3, Tmsb10, Prrg4, Cfap95, Rragd, Nhsl1, Fut8, Aifm3, Zfp219, Rep15, Ywhaz, Ptpn13, Map7, Tbrg1, Ubr7, Ddc, Fancc, Lrrn2, Gtf3a, Gtf2b, Hlf, Tagln3, Gen1,
H2bc15, Nr4a2, Nherf1, Pik3cb, Epha2, Epb41, Capzb, Nr2f2, Rcc2, Mkks, Hnrnpd, Mthfr, Tmeff1, Casp1, Cd200r1, Id3, Pdlim1, Pcdh8, Pde4dip, Arhgap21, Akap1, Slc25a53, E2f1, Pcdhb1, Ccn1,
Tmc5, Lrpap1, MGC99845, AI314180, Pik3cd, H2bc6, Anxa5, Aars2, Mrm1, H2bc21, Btla, Klhl26, Plin2, Rybp, Fryl, Gpr180, Ino80, Pdhb, BC038822, Prr15l, Krt82, Gpr21, Smarcal1, Shisa3, Tbx4,
Vangl1, Stmn3, Hexb, 9130023F12RIK, Igf2bp1, Hoxc12, Dbf4, Gm5148, Slc43a1, Fam110a, Shroom3, Tmod3, Rhou, Abcc4, Nme4, Thap2, Pkmyt1, Lrrc45, Bach1, Rhoa, H1f5, Epn2, Cic, Pura, Triap1,
Stk40, Pou5f1, Tmprss11c, Armh1, Ckap2l, Rbpj, Mt2, Neurod1, Cfp, Fam110d, Spic, Serpinb6c, Mknk1, Zfp382, Ccnb3, Nfatc3, Slc7a3, Bcl6, Dppa2, Smad3, Phc1, Slc25a21, Zfp39, Slc5a4a, Cbx5, BC025462,
Cox20, Hsd17b10, Cnot10, Ggt1, Ppt1, Cdyl, BC048679, Fgd1, Rab4b, Gpc4, Pmp2, Gbp5, Snph, Wee1, Rbm14, Dctn2, Sorbs1, Map7d1, Larp7, Rffl, Oas2, Hoxc11, Thap12, Mgst3, Bard1,
Cdh3, BC013481, Saa4, Ncoa5, Nkain4, Asns, Otx1, Nolc1, Tpra1, Pros1, Lrrtm3, Ttc24, Vps11, Podxl, Bhlhe40, Tmsb4x, Arcn1, Adam1a, Igfbpl1, Lmo3, Mtus1, Zmat5, Kirrel2, Fgf5, Mon2,
Tmtc3, Tubg2, Msx2, Stmn1, Six4, Rps26, Hmgxb3, Ank3, Eya1, Fgfr2, Smcr8, Wdr5, Zfp469, Prrt1, Ctf1, Trappc6a, Tob2, Pax9, Dhx9, Tceal8, Hdac7, Tmem67, Dnajc6, Zfp819, Tmem218,
Zfp367, Il1r1, Utrn, Nap1l1, Lyg1, Niban1, Capns1, Letm2, Pycr1, Npy, Sec61g, Ankle2, Alpl, Khdrbs1, Prrc1, Maged2, Igf2bp2, Dmxl1, Prox1, Sh2b1, Ephb4, Bmerb1, Cbfb, Skil, Nrep,
Prrc2b, Ntn1, Phldb2, Tfrc, Dars2, Ifitm2, Ddit3, Slc1a5, Abcd4, Trim8, Evx1, Krt85, Zfp946, Atp6v1f, Tmc6, Vcan, Cdk5r2, Med12, Nudt19, Rcc1l, Eif1, Zfp36l1, Nptx2, Porcn, Rheb,
Nr2f1, Tlx1, Fam98a, Sox12, Pax2, Ube2v2, Scamp1, Cby1, Cchcr1, Pag1, Reep3, Itpk1, Parp1, Plpp4, Kat2a, Mmp11, Fip1l1, Spire1, Siglecf, Zic1, Mllt10, Tbc1d25, Sgms1, Snx1, Irf2bpl,
Olfml2a, Sema5b, BC048403, Rfx3, Gse1, Cdsn, Pitx2, Hormad2, Gng13, Rlim, Rab34, Cdk4, Etv4, Ift70a1, Dab1, Ms4a10, Grap2, Susd6, Tex14, Foxd3, Tmem59, Txlng, Rpap1, Gpx4, Tgm3,
Kpnb1, Eeig1, Atxn7l2, Lama1, Spc24, Hnrnpf, Foxp1, Zc3hav1, Gabrb2, Osbpl6, Tbx18, Ncam1, Camk2b, Acvr2a, Set, Hgd, Fzd2, Xkr4, Psmb4, Ca5a, Fam168a, Adra2a, Cxxc5, Slc6a20a, Nav1,
Lpp, Chpf, Wnt3, Gm525, Zfp69, Selenot, Dnmt3b, Wdr11, Prtg, Fbxo15, Rad51ap1, Diaph3, Hoxa5, Tns3, Frmd4b, Hax1, Gimap4, Ttc39b, Crip2, Lrr1, Ankrd10, Plpp3, Atp8b5, Rnf220, Moap1,
Dach1, Smpd4, BC063749, Traf4, Cirbp, Tceanc2, Hsp90aa1, Slc67a1, Acsl6, Elovl6, Adat2, Sox11, Klhl5, Slc25a28, Mettl15, Pip4k2a, LOC620631, Soat1, Dact1, Ndst1, Hoxa9, Mims1, Amacr, Rxrg, Pex14,
Fgf20, Cnga1, Rps19, Smarca2, Mbtps2, Cldn4, Accsl, Usp9x, G6pc2, BC051628, Clcn2, Pcdhgb5, Rps23, Fggy, Ptprt, 9530091C08Rik, Taf1, 4930550C14Rik, Klhl2, Sspo, Rasal2, Ncor2, Pla2g5, Lysmd3, St6gal1,
Ager, Aph1a, Rfx4, Fosl2, Ablim1, Npr3, Raf1, Lurap1l, Crebl2, Hoxb6, BC043301, Ticrr, Zfp64, Plekha7, Gjc1, Hoxd3, Ppip5k1, Washc4, Hk1, Ccdc141, Gbp2b, Arhgap45, Sdc4, Pgm3, Aldh1l2,
Prss16, Trp53bp1, Tbc1d13, Dag1, Ftsj3, Foxe1, Ubb, Pecam1, Ociad2, Sdha, Asb1, Vrtn, Gdi2, Rnf32, Grk4, Trim28, Hirip3, Thbs2, Usp5, Hoxa10, Mpp2, Cdh13, Crocc, Ldhal6b, Rassf3,
Rnf224, Zcrb1, 2410137M14Rik, Saa3, Tfdp1, Cdx2, DEAR1, Ctif, Aktip, Hck, Zfp60, Tmem140, Midn, Tnfrsf19, Gtf2e2, Socs3, Adpgk, Slc16a6, Prmt8, Snx16, Xirp2, Cdx1, Hoxd4, Adipor2, Ptgs1,
Tmem63a, Foxb1, Eif2b4, Hmg20b, Zbtb8a, Pde1a, Pou2f3, Atcay, Elk4, Med19, Pla2g2a, Il23r, Tat, Il10, Epc1, Stk39, Dap, Iapp, BC050210, Adh7, Glrx2, Nkx3-2, Luzp1, Megf9, Rbfox2, Ago2,
Coro2b, Gpr137, Hoxd12, Foxd4, Jakmip1, Ehf, Mfsd12, Ell2, Cenpl, Ywhaq, Mcam, Kcng3, Slc15a4, Dyrk3, Mb21d2, Csrnp3, Slco2a1, Tmem202, Nlrp9b, Gigyf2, TMEM28, Chd3, Rgs12, Hoxb8, Rlf,
Tspan15, Polr1d, Muc1, BC035537, Pik3c2a, Chd7, Epha4, Shf, Mef2d, Shld2, Cpz, Krt9, Adap1, Ywhag, Gsx2, Tdrd3, Pgap6, Tnfaip3, Slc39a8, Csrp1, Pdgfrb, Aen, Ccdc85a, Dnajb6, Tmem9,
Tigd2, Hvcn1, Zfp143, Tktl2, Scfd2, Ypel2, Dusp1, Dpm1, Patj, Prss50, Ifitm1, Myf5, Tbx20, Hs6st2, Wdr37, Spdye4a, Slc5a1, Dcc, Spata31, Rhpn2, Klhdc8b, Nanog, Sufu, Zfc3h1, Cysltr1,
Srrm3, Gja1, Osr2, Nrarp, Serpinc1, Arl13b, Ltbp4, Tgif1, Dido1, Chst2, Trmt1l, Pdpk1, Ttc9b, Sirpa, Maml1, Ddx20, Dcun1d3, Hnrnpu, H2bc7, Ccr9, Sctr, Trim71, Uggt2, Irgm1, Epha1,
Pepf, Zfp296, Rigi, Frmd6, Fam107b, Tgif2, Cldn3, AW822216, Sdhb, Fam3c, Slc26a5, Yy1, Irag2, Aste1, Rap1b, Sf3b1, Nkain3, Srgap3, Nacc2, Nufip2, Nos1, Lamb1, Trp53, Snx17, Gcnt2,
Zeb2, Rapgef3, Bahcc1, Slc2a12, Tcam1, Gas6, Smarcd2, Il17rd, Tyro3, Lactb2, Tmem145, Cachd1, Wdr47, Hs6st1, Otop1, Amd2, Bcat1, Thoc1, Trib3, Ankrd1, Cyp39a1, Emc6, AA536743, BC003331, Kif5a,
Tex264, Fignl1, Ska2, Fos, Sp8, Aoc2, Cdc42ep1, Atp8a1, Man1a, Hk2, Mlh3, Eef2k, Tgds, Mllt6, Fut2, Prx, Fbxl13, Kif20b, Tfap2a, Mdfic, Spmip3, Cdk11b, Zfp568, Zfp608, Smg1,
Rtn4, Inpp5d, Tnip1, Hoatz, Satb1, Pknox1, Hacl2, Cysrt1, Atxn1, Trim62, Mocos, Prkacb, Ttf1, H2ax, LOC634428, Taf4, A130010J15Rik, Trh, Eva1b, Onecut1, Stat4, Hexim2, Snai3, Rbm4, Creld1,
Tcl1, Tcf7l2, Gnat1, Etv1, Armcx1, Syvn1, Lrp1, Zfhx3, Slc39a14, Mapk1ip1, Aga, AK122525, Tpbg, Socs2, Sun2, Sall3, Bmal1, Nkx6-1, Thtpa, Decr1, Msh6, Pcdhga9, Rif1, Aurka, Aebp1,
Nid2, Nol9, Zfp593, Phf12, Gprc5c, Cxcl12, Sema4b, Tmem51, Dhdh, Rptor, Cped1, Crtac1, Cfap206, Adgrg5, H4c12, AU016693, Sobp, Sox2, Ifitm3, Atp6v1a, Atraid, Osbpl3, Slc12a6, Tpm3, Grhl3,
Pdk1, Lmna, Tpd52, Bmpr1b, Grik4, Rcan3, Mesp1, Mllt3, Pafah2, Gsc, Zfp518a, Atp10d, Dlk2, Atl3, Rprm, Kdm2b, Cox5b, Gsx1, Maco1, Hbs1l, Timd4, Hhip, Ccdc38, Ccdc127, Slc12a8,
Hivep1, Tcf7, Alg13, Uaca, Acaa1a, Ebf3, Haspin, Cnst, Eml4, Or2l5, BC004728, Cyp4f13, Galnt1, Brca1, Tnn, Phactr1, Cipc, Pop5, Tigd4, Dzip1, M6pr, Mog, Tcea1, Stk35, Asxl1,
Ist1, Il1a, Cct8, Tec, Nr4a3, Acss1, Zfp532, Ppp6r3, Hdlbp, Mdk, Hecw1, BC018465, Rax, Dmtn, Slc37a1, Ap3s1, Smg5, Fam120c, Slc9a8, Hspb8, Tsnaxip1, Fem1b, Pkm, Mbtd1, Xrn2, Mgat3,
Mthfd1l, Ifitm7, Arl5c, Rps29, Nr4a1, Nek5, Adnp, Notch4, BC057371, Lbx2, Scgb3a1, Cdk12, Rarg, BC019537, Tmem53, Srms, Max, Cidea, 40431, Rab38, Commd7, Prr11, Yipf5, BC065112, Tspan9,
Hoxc5, Kif18a, Abhd11, 1700071K01Rik, Osm, Ppp2r2b, Ccni, Commd3, Zbtb16, Acot1, Inppl1, Eomes, Nkiras2, Stac2, Slc22a7, Slc25a14, Gpn1, Zscan2, Sez6, H4c4, Plin3, Ajm1, Stat1, Mta3, Has3,
Plekhg2, Ocrl, Dennd2c, S100a10, H4c11, Rasl11b, Atosb, Ccnjl, Tcap, Ppme1, Zfp710, Gramd1a, Pakap, Wwtr1, Tbl1x, Chmp5, Flrt3, Atl2, Krt18, Sema6c, Nbr1, Slc16a9, Tmem60, Arnt, Klf13,
Ube4a, L3hypdh, Slc3a2, Dlc1, Gimap9, Rai14, Gtpbp1, C1qtnf9, Epc2, Dppa4, Phip, Mrm2, Srrm4, Ppp1r15b, Prss30, Tas1r1, Igf2, Trappc3, Rcan2, Hspa2, Ptch1, Fli1, Adam17, Mgat5b, Fh1,
Susd4, Rhd, Enah, Ephx3, Tcf15, Cd24a, Slc30a2, Otx2, Eno4, Nucks1, Nab2, Fbxo36, Slc2a1, Nt5dc3, Mt1, Rpe, Dram2, Actr3b, Igf2bp3, Rbbp4, Farp1, Rnf44, Cmss1, Slc9a2, Cdc42se1,
BC027663, Ptgfrn, Myd88, Grm8, Patz1, D630039A03Rik, Cdc14a, Hdac1, BC028528, Dusp6, MRG1, Taf8, Med7, Spred1, Stmn2, Pcbp4, Rpl23a, Tal2, BC006779, Ccn2, Nfe2l2, Cga, Cib2, Itk, Lats2,
Sh3tc1, Amt, Tfcp2l1, Slc9a9, Hmgcr, Pla2g1b, Dis3, Tecta, H4c1, Tbl1xr1, Ftdc1, Letmd1, Iqgap1, Trim66, Snx10, Jkamp, Rhof, 6820408C15Rik, Gclm, Ly6g6e, Mobp, Sgpp2, Ext1, Mapk4, Arfgef3,
Llgl1, Slc29a1, Nsun4, Zbtb45, Asah1, Gprc5a, Trerf1, Pcdhgc4, Grm6, Cbx1, Sel1l3, Zfp428, Mgrn1, Srrm1, Kcnmb2, Sgk1, Eno1, Psd3, Gm973, Sfrp1, Rab11fip2, Dlgap3, Cd2ap, Cc2d1b, Foxa2,
Cdc14b, Gjb3, Dlx6, Actn4, Pllp, Krt8, Phf23, Mrpl36, Ptpn4, Actc1, Zfp467, Zfp12, Nr2e1, Zfp57, Spsb2, Ddit4l, Mospd3, Pcdhgb8, Irs2, Csrnp1, Dusp4, Hopx, Hoxc6, Anxa6, Ttyh1,
Timp4, Ephx2, H2ac21, Grcc10, Slc16a12, Kif3a, Iqck, Ascl2, Acbd4, E2f6, Cebpa, Arrdc5, Cbx7, Rab30, C79267, Ssbp3, Etv6, Opn1sw, Zbtb8os, Nav2, Urgcp, Ostf1, St8sia1, Trib2, Prcc,
Grhl2, Gna14, Fam135b, Cltc, 2510006C20RIK, Ubtf, Zic5, Zic2, Slc25a27, Mnx1, Slc6a7, Erbb4, 2510009E07Rik, Ddias, Mxi1, Mdm4, Tll2, Gata6, Btn2a2, Spp1, LOC434197, Mak16, Snx5, Ccdc202, Mtss1,
Itgb3, Uqcr10, Nodal, Mecom, Hoxb4, Nrip1, Wrap53, Nuak1, Trmt9b, Lekr1, Ap3b2, Srgn, Mtnr1a, Ucma, Slpi, Rnf135, Ccnd3, Styxl2, Dll4, Fnbp1, Tenm4, AU024582, Pdcd7, Tbx3, Adgrl1,
Msx1, Zbtb34, Sms, Atxn2, Thoc6, Slc35f2, Hsd17b11, Glul, Alcam, AW549877, Tbc1d1, Mtf1, Hes5, Prap1, Pank4, Slc27a2, Anp32a, Spaca5, Agap3, Sash1, Pigg, Otop3, Tmem198, Smyd2, Uprt,
Bmi1, Syngr1, Msgn1, Gip, Slc34a3, Fam53b, Sars1, Otud7b, Inava, Naa50, Tmc8, Hyal1, Lpar4, AI847670, Igfbp2, Ppp1cb, Foxh1, H2ac22, Zfp42, Cyb5r1, Ubr5, Cars1, Nrsn1, Cst3, Fancg,
Ptpn6, Ackr3, Cd300ld3, Samtor, Agtrap, Dmkn, Sp1, Rab4a, Tdh, Tmem74, Il6st, Cyb5r4, Brinp2, Gria2, Gid8, Ago1, Tmx4, Mob4, Cept1, Baiap2, Kif11, Cdh6, Jarid2, Mrtfa, Thsd4,
Meis1, Crispld1, Hectd3, Clip3, Otud5, Irx4, Aym1, Ddah1, Akap12, Radil, Kirrel3, Actn1, Fmn1, Zfpm2, Olig2, Zmynd8, Hnrnpll, Prr13, Prkca, Cd47, AA408296, Hoxb7, Mtcl3, Arid3b, Agbl4,
Slc46a3, Vim, Hoxb3, Uba3, Fzd10, Hmgxb4, Slco5a1, Enpp3, Tshz2, Slc45a3, Hoxb2, Snx13, Utf1, Rmnd5b, Rnf5, Tal1, Tcea3, Nlgn3, Bcl11a, Scgn, Zbtb1, Sh3kbp1, H2ac20, Nlrc4, Otud7a,
Neurog2, Nsd3, Stra6, Bcas2, Prkab2, BC031181, Hexa, Nhlh2, Usp48, Meox2, Rpl3, Zfand4, Cd63, Kif21a, Tcaf1, Elavl2, Lbx1, Ube2k, Zbed3, Shcbp1l, Cldn19, Sypl2, Prkn, Hemgn, Map4k4,
Echdc2, Defb1, Fhip1b, L1td1, Pdgfa, Scn2b, Kdm3a, Uncx, Ric8b, Fblim1, Rpia, Ackr4, Apoa2, Dll1, Cisd3, Adcy2, Otp, Arhgap8, Mzf1, Mllt11, Col18a1, Dock5, Lrif1, Hoxd10, Fundc1,
Spry2, Dip2b, Nrxn2, Mybph, Harbi1, Myh9, Tnfrsf1b, Atp6v1c2, Fam174c, Pafah1b3, Rreb1, Col8a2, Srsf3, Rnf139, Nup210, Spag9, Mef2c, Sesn3, Baz2b, Crygd, Ddit4, Mblac2, Heg1, Dock11, Upk1b,
Kncn, Ier5l, Jade1, Liph, Sppl3, Gpatch1, Ctdsp2, Psmd5, Cdc42ep4, Arhgap17, Lmo4, Mkrn1, Ccdc187, Ccnd2, Pcgf1

Study: PMID:18347094
